Disease: 3-hydroxyacyl-CoA dehydrogenase deficiency
Species: Homo sapiens
Database: GenCC gene-disease validity submissions
Identifier: MONDO:0017715

Genes (1):
- HADH (hydroxyacyl-CoA dehydrogenase): definitive (autosomal recessive, G2P); strong (autosomal recessive, PanelApp Australia)
